WDCP (Homo sapiens): relations recorded in curated interaction databases

WDCP interacts with AATK (IntAct/BioGRID) [PMID 35384245]; ADAMTSL1 (IntAct/BioGRID) [PMID 28514442, 33961781]; AGO1 (BioGRID) [PMID 24778252]; AMOT (BioGRID) [PMID 34079125]; ANKRD40 (BioGRID) [PMID 35271311]; ANXA1 (IntAct) [PMID 23754495]; ARHGAP25 (BioGRID) [PMID 26186194]; BDNF (IntAct) [PMID 32814053]; C1QTNF2 (IntAct/BioGRID) [PMID 26186194, 28514442, 33961781]; CCNF (BioGRID) [PMID 36114006]; CD14 (IntAct/BioGRID) [PMID 26496610]; CEP120 (IntAct/BioGRID) [PMID 26638075]; CEP85 (BioGRID) [PMID 29395067]; CIAO1 (BioGRID) [PMID 37689310]; CNOT2 (BioGRID) [PMID 29395067]; COP1 (BioGRID) [PMID 37689310]; CSNK1E (IntAct/BioGRID) [PMID 21900206]; CSNK1G1 (IntAct/BioGRID) [PMID 21900206]; CSNK1G2 (IntAct/BioGRID) [PMID 21900206]; CTBP1 (IntAct/BioGRID) [PMID 26186194, 28514442, 31041561, 33961781, 35016035]; CUL3 (BioGRID) [PMID 35563538]; DDX1 (BioGRID) [PMID 29395067]; DYNC1I1 (IntAct/BioGRID) [PMID 21900206]; DYNLT1 (BioGRID) [PMID 26638075, 28718761]; EGLN3 (BioGRID) [PMID 26972000].
WDCP interacts with EMILIN1 (IntAct/BioGRID) [PMID 28514442, 33961781]; ETV6 (IntAct/BioGRID) [PMID 35140242]; FKBP6 (IntAct/BioGRID) [PMID 26186194, 28514442, 33961781]; GAR1 (IntAct/BioGRID) [PMID 26496610]; GARRE1 (BioGRID) [PMID 29395067]; GHRL (BioGRID) [PMID 33961781]; GNA15 (IntAct/BioGRID) [PMID 28514442, 33961781]; GNL1 (IntAct/BioGRID) [PMID 28514442, 33961781]; GRN (BioGRID) [PMID 33961781]; HCK (IntAct/HPRD) [PMID 12029088]; HIF1AN (IntAct/BioGRID) [PMID 26972000, 28514442, 33961781]; HNF4A (BIND) [PMID 14988562]; HSP90AA1 (IntAct) [PMID 32814053]; HSPA8 (IntAct/BioGRID) [PMID 29568061]; HTRA4 (IntAct/BioGRID) [PMID 28514442, 33961781]; IFT27 (BioGRID) [PMID 33961781]; INSYN1 (BioGRID) [PMID 33961781]; INSYN2A (IntAct/BioGRID) [PMID 28514442, 33961781]; ITK (BioGRID) [PMID 33961781]; KDM1A (BioGRID) [PMID 34709266]; KIF22 (IntAct/BioGRID) [PMID 26496610]; KIF2A (IntAct/BioGRID) [PMID 26496610]; KRT8 (BioGRID) [PMID 34079125]; LZTS2 (BioGRID) [PMID 29395067]; MAPK1 (IntAct/BioGRID) [PMID 31980649].
WDCP interacts with MAPK8 (IntAct/BioGRID) [PMID 26496610]; MED31 (IntAct/BioGRID/HPRD) [PMID 16169070]; MIF (BioGRID) [PMID 35271311]; MYCN (BioGRID) [PMID 35013218]; NEDD9 (IntAct) [PMID 20360068]; NLK (IntAct/BioGRID) [PMID 23602568, 33961781]; NUDCD1 (IntAct) [PMID 29021621]; PAPSS1 (IntAct/BioGRID) [PMID 28514442, 33961781]; PDPK1 (IntAct/BioGRID) [PMID 21900206]; PHF21A (BioGRID) [PMID 34709266]; PICK1 (BioGRID) [PMID 33961781]; PIP (BioGRID) [PMID 33961781]; PLK1 (IntAct/BioGRID) [PMID 19596235, 25659891, 32707033]; PPP1CA (BioGRID) [PMID 29669786]; PRKAR1A (IntAct/BioGRID) [PMID 21900206]; PXN (BioGRID) [PMID 34079125]; RAB35 (IntAct/HPRD) [PMID 16169070]; RANBP9 (BioGRID) [PMID 34383978]; RCOR1 (BioGRID) [PMID 34709266]; RFPL4B (BioGRID) [PMID 26186194]; RHOBTB1 (BioGRID) [PMID 31871319]; RNF146 (IntAct) [PMID 21799911]; RPGRIP1L (IntAct/BioGRID) [PMID 26638075]; RPS27 (IntAct/BioGRID) [PMID 21900206]; RUNX1 (BioGRID) [PMID 28533407].
WDCP interacts with RUVBL1 (IntAct/BioGRID) [PMID 17353931, 18218781, 28514442, 28561026, 33961781, 35271311]; RUVBL2 (IntAct/BioGRID) [PMID 17353931, 18218781, 28514442, 28561026, 33961781, 35271311]; SCAF11 (IntAct/BioGRID) [PMID 26496610]; SGO1 (IntAct/BioGRID) [PMID 26496610]; SIRT6 (BioGRID) [PMID 34244565]; SPATA1 (IntAct/BioGRID) [PMID 28514442, 33961781]; SPATA6 (BioGRID) [PMID 33961781]; STAT4 (IntAct/BioGRID) [PMID 35140242]; SYNE3 (BioGRID) [PMID 34079125]; TAB1 (IntAct/BioGRID) [PMID 21900206]; TCTE1 (IntAct) [PMID 26638075]; TIA1 (BioGRID) [PMID 29395067]; TLE2 (BioGRID) [PMID 37689310]; TLE3 (BioGRID) [PMID 37689310]; TNIP2 (BioGRID) [PMID 27609421]; TNNT1 (IntAct/BioGRID) [PMID 21900206]; TRAK2 (BioGRID) [PMID 33961781]; UBE3A (BioGRID) [PMID 16051665]; VPS33A (BioGRID) [PMID 29778605]; XPO1 (BioGRID) [PMID 26673895]; YPEL5 (IntAct/BioGRID) [PMID 27173435]; ZBTB3 (BioGRID) [PMID 33961781]; ZNF281 (IntAct/BioGRID) [PMID 26496610]; ZNF408 (IntAct/BioGRID) [PMID 28514442, 33961781]; ZNHIT2 (BioGRID) [PMID 28561026].
WDCP interacts with ZRANB1 (BioGRID) [PMID 35944360]; ZYX (BioGRID) [PMID 34079125].